# Fetal Development-L2-Heart-Cardiomyocytes

Organism: Homo sapiens
Source: Enrichr library Azimuth 2023
Set type: marker genes of a cell type
Resource: https://azimuth.hubmapconsortium.org/

Genes (9):
ACTC1, MYH7, MYL4, MYL7, SLC8A1, TNNC1, TNNI1, TNNT2, TPM1
